no induction of antimicrobial peptide expression after infection WBPhenotype:0002460
Caenorhabditis elegans, WormEnrichr library RNAi Phenotypes WormBase 2018

Set type: genes associated with a phenotype

Genes (339):
dcar-1, nduv-2, his-26, his-6, F45G2.8, sftd-3, his-49, mrpl-1, his-61, his-65, his-20, let-711, mog-5, mltn-12, crn-3, his-19, dcaf-1, elo-2, nipi-3, pyp-1, msp-38, dac-1, dhc-1, his-18, icd-1,
his-51, Y51H7BR.7, ints-8, msp-76, mrps-5, akir-1, atp-4, laat-1, icd-2, nuo-6, gas-1, nxt-1, gtbp-1, dlst-1, R08D7.7, K09C6.7, mcm-3AP, alh-4, spcs-3, C33D9.3, ent-4, cox-4, mrpl-28, msp-79, ndua-5,
mdt-27, byn-1, his-30, cpsf-2, pab-1, ruvb-2, emg-1, npp-1, F41H8.1, his-21, his-69, cpf-2, puf-9, F42A8.1, let-70, rbm-22, thoc-2, ula-1, smgl-1, C16A3.6, his-31, npp-10, rbd-1, F01G4.6, hmg-4,
K09E4.1, his-54, ndus-8, K08F4.3, his-46, rnp-4, nol-56, nduf-5, T26E3.7, ima-3, rnr-1, nsy-1, dis-3, cacn-1, eif-3.I, cox-6B, F35F10.14, his-64, prp-38, scpl-4, his-39, mrps-30, tir-1, eif-2Bgamma, ekl-7,
pri-2, nlp-40, rpb-8, ttc-17, cyc-2.1, trm-1, his-62, unc-37, cap-2, ZK643.5, xrn-2, F10E9.4, cox-6C, szy-2, msp-78, ucr-1, slc-25A37, his-28, H06I04.3, tars-1, nol-16, rha-2, ZK686.1, F42C5.9, nuo-1,
wdr-46, F27C8.2, cyl-1, icln-1, snrp-200, Y71H2AM.20, nas-37, lars-1, mrps-35, mog-4, col-20, ceh-18, arp-1, T08D2.6, hars-1, col-73, Y54E10BR.2, kin-20, sluh-7, C16A3.5, nduf-11, T27E9.2, let-92, K08C9.7, ZK686.3,
T09A5.5, tba-2, txdc-12.2, nsy-4, his-5, kle-2, exos-9, msp-65, C01A2.4, C42C1.3, his-57, timm-17B.1, xpo-2, nduf-7, msp-56, wars-1, pas-5, K09F6.5, his-40, mdt-15, utp-14, inx-8, rbpl-1, lin-40, his-8,
ruvb-1, nduf-2.2, F54D1.6, hda-1, eif-3.F, plk-1, crt-1, msp-10, ego-2, phb-2, sec-11, cdc-25.3, fbxb-41, snr-5, F45E4.5, Y57G11C.1147, his-73, hsp-110, mdt-26, F27C1.4, his-50, his-67, eif-2Bbeta, T02H6.11, dss-1,
vhp-1, Y45F10D.7, ant-1.1, msp-81, ahcy-1, his-63, sap-49, tads-1, ints-4, cct-8, F52C6.13, W04A8.2, nuo-3, xpo-1, rps-26, prp-19, pold-1, nuo-2, prp-21, ints-2, eif-2gamma, wnk-1, tba-1, F27C8.3, unc-52,
his-10, C18A3.3, his-47, his-53, hhat-2, agmo-1, nol-14, mca-3, sqst-5, mec-12, ntl-4, utp-20, ubc-6, dnc-1, dyci-1, T02H6.1, pabp-2, W06E11.1, his-56, cir-1, his-22, rbmx-2, ccf-1, ints-6, dld-1,
agt-1, rpb-7, ril-2, rpl-34, tba-4, F23H11.5, Y19D2B.1, erfa-3, his-14, hecd-1, ntl-2.1, sna-3, npp-20, cct-4, his-12, qua-1, ogdh-1, snr-3, let-630, R186.8, znf-622, col-17, srsx-25, F33D11.10, rars-1,
smc-4, aka-1, ndub-10, atad-3, his-27, snu-66, his-3, nap-1, Y57E12AL.6, his-43, ndub-3, his-60, C37H5.5, nuo-5, T26G10.1, hmg-3, dpy-4, sna-2, imp-2, K09C6.10, spg-7, dcp-66, rpl-38, pmt-1, timm-17B.2,
somi-1, F27C1.3, pkc-3, ndub-2, inx-9, his-4, mag-1, pqn-59, usp-39, R186.3, pbs-2, his-52, frpr-11, knl-1, srv-21, mrpl-10, eif-2Bdelta, uncp-18, cct-3, sec-62, Y67D8C.22, tsen-54, his-16, his-7, Y54G9A.7,
Y52B11A.10, K08C9.5, nifk-1, mrpl-4, spt-5, ndub-6, eif-3.E, sta-2, rack-1, ins-6, cic-1, ftt-2, pas-3, skr-1
